Golgi to plasma membrane protein transport
Aspergillus nidulans FGSC A4, Gene Ontology annotations

The directed movement of proteins from the Golgi to the plasma membrane in transport vesicles that move from the trans-Golgi network to the plasma membrane. Golgi to plasma membrane transport precedes exocytosis.

Identifier: GO:0043001
Parent terms: is a Golgi to plasma membrane transport; is a protein transport; is a establishment of protein localization to plasma membrane; is a protein localization to plasma membrane
Aspect: biological process
Evidence codes: IBA biological aspect of ancestor; IEA electronic annotation

Genes annotated directly (4):
- ANIA_00634 (ADP-ribosylation factor family protein): involved in, IBA; IEA
- ANIA_02222 (GTPase-activating protein GCS1): involved in, IEA
- ANIA_03122 (ChAPs family protein): involved in, IEA
- ANIA_05912 (Arf family GTPase ARL1): involved in, IEA

Genes annotated directly: involved in, IBA (4):
- ANIA_03098 (AAA family ATPase SEC18)
- ANIA_05705 (GOLPH3/VPS74 family protein)
- ANIA_10404 (UPF0183 domain protein)
- sfh5 (protein sfh5)
